Disease: myopathy, congenital, with tremor
Species: Homo sapiens
Database: GenCC gene-disease validity submissions
Identifier: MONDO:0032797

Genes (1):
- MYBPC1 (myosin binding protein C1): moderate (autosomal dominant, Ambry Genetics); strong (autosomal dominant, Labcorp Genetics (formerly Invitae)) PMID:20045868 PMID:25679999
